Organism: Arabidopsis thaliana
Source: Gene Ontology annotations
Aspect: biological process
Evidence codes: IBA biological aspect of ancestor; IMP mutant phenotype

Genes annotated directly (1):
- MMD1 (RING/FYVE/PHD zinc finger superfamily protein): involved in, IMP PMID:12782723; IBA

GO term: male meiosis chromosome segregation
The cell cycle process in which genetic material, in the form of chromosomes, is organized and then physically separated and apportioned to two or more sets during the meiotic cell cycle in a male.
Identifier: GO:0007060
Parent terms: is a meiotic chromosome segregation; part of male meiotic nuclear division
